Organism: Homo sapiens
Source: Harmonizome dataset COMPARTMENTS Text-mining Protein Localization Evidence Scores
Set type: cellular component
Association: protein-cellular component associations from automated text-mining of biomedical literature
Measurement: association by text-mining

Genes (399):
SNRNP70, SNRPA, U2AF2, COIL, SMN2, SRSF2, SNRPD1, SMN1, HNRNPC, HNRNPDL, CBS, PRPF3, DDX20, LSM11, PRPF8, SF3A2, SF3A1, DDX23, GEMIN5, STRAP, SRSF1, PRPF6, GEMIN6, FBLL1, GEMIN4,
EFTUD2, LSM10, SNRPN, LARP7, DDX46, GEMIN7, HNRNPA1, SLBP, PRPF4, PRMT5, SART3, SF3B2, MEPCE, HEXIM1, SMNDC1, GEMIN8, SF1, PRPF19, SNRPA1, SNRNP200, DHX8, SNRPD2, CPSF1, LSM2, PTBP1,
RBM25, SNRPC, DDX47, PHAX, SYMPK, PRPF31, SF3B1, CD2BP2, SLU7, DHX15, SNRPE, PRPF40A, DDX19B, PRPF18, TIA1, LUC7L3, SRSF4, RRM2, HNRNPF, SRSF10, CRNKL1, LSM4, SRSF5, SRRM2, CPSF3,
HFM1, SART1, LSM7, CDK9, HNRNPL, SRSF3, CLK1, PNN, BRD4, SKAP2, RRM1, MMP10, DHX16, CSTF2, SRSF9, LSM3, RPL30, SKIC2, RBM23, RO60, RNASE1, CCNT1, HMGXB3, RNPC3, USP39,
CDC5L, PNISR, TRAV38-2DV8, ZNF473, SNRPG, TFIP11, NCBP2, PHF5A, NAA38, U2AF1, NOP58, GABRB3, TRA2B, WDR77, LSM6, SIRAL1, PPM1G, SRPK1, WDR33, FASTK, TXNL4A, HNRNPH1, SNU13, LSM5, SPCS2,
PRMT7, RBM39, LSM1, NUCLEOLIN, RNASEH2A, GABRA5, RIOK1, HNRNPR, TLR7, PPIH, RBM42, RSRC1, HMGA1, TXNL4B, FUS, PPP1R10P1, LUC7L2, CAPS, RBM28, CNGB1, RNPS1, USPL1, SRPK2, BTG1, TAF9,
TOP1, SSPN, EEF2, GIMAP7, BUD31, HEXIM2, ARPC5L, XPO1, NDOR1, WDR45, TRIM21, CDC40, ELL2, CTNNBL1, TDRD3, MAP6D1, TPM2, ESRP2, TSN, KDSR, DHRS2, SNUPN, KHDRBS1, NRXN2, RP9,
CLNS1A, GPR162, LUC7L, AFF1, TCERG1, PPP4R3B, SP6, LGALS3, RBM4, TIAL1, PSKH1, MYBBP1A, TAF15, CPSF6, BRWD1, CHRNA1, EWSR1, MAGED2, AFF4, SSB, SFPQ, PRP4K, HNRNPA2B1, WBP4, BUD13,
DDX42, PPIL1, SF3B4, RBM20, HNRNPLL, TOX3, NOP56, SSX2B, SCN4A, CRP, NPB, UBL5, ACYP2, ACYP1, CHERP, TGS1, H4C6, H4C3, H4C5, H4C11, H4C12, H4C1, H4C2, H4C4, H4C8,
H4C14, H4C15, H4C9, H4C13, H4C16, NDN, PSEN2, IGFALS, SF3B3, MAGOHB, POLR2L, MAGOH, CD4, CENPB, NONO, CDK2, LGALS1, RBPMS, USB1, RPP14, LAMTOR2, NUMA1, LATS1, SRRM1, H3-3B,
H3-3A, SPCS3, HEBP2, APCS, DSE, RNF40, PML, DCP2, HNRNPH2, DNAJC7, MLXIP, ERI1, UBE3A, AQR, ZPR1, IGHMBP2, CNBP, WRAP53, PQBP1, WTAP, ZMYND11, MSL2, RPP38, MLLT1, CASP8AP2,
HABP4, HNRNPUL1, RBBP6, FGFR2, MBNL1, CUX2, KPTN, UBTF, ANKS1B, SEC63, PUF60, NPAT, SEMA4A, FBXO11, CCT6A, CDV3, C4A, EIF4E, DDX17, HSPA8, AK6, ELL, H3-7, HMX2, CELF2,
RBM5, GLB1, PPP1R10, REXO1L1P, CPSF2, NF1, SIVA1, BPTF, TBCD, PABPC1, RRAGB, RBM8A, TUBA1B, MSI1, INTS11, SND1, USP4, BUB1, TUBA1A, SHMT1, NOL3, HNRNPU, RUVBL2, XRN2, HINFP,
TRIM10, RPL32, TRIM26, TRIM15, TUBA1C, HCAR2, NCOR2, HNRNPM, CENPV, ASCC3, CSNK2A1, SUCLG2, SNRNP40, RNF2, MAGEA4, DDX1, KCNK6, UBD, HSP90AB1, CSTF3, PCBP1, RBFOX1, RPS20, SKI, EIF4A3,
RBM14, KAT2A, DDX21, CHRNE, MCRIP2, EP400, DDB2, VEZF1, MORF4, IGHV3-30, RPS13, FGFR1, NTSR1, GP1BA, CHD1, HNRNPK, CELF1, GH2, ATM, DDX5, CCNA2, GTF3A, COPS5, TCIRG1, DYNLL1,
PEX2, JAG2, PEX1, IRF2, KCNH2, PCDH15, PLIN2, FLI1, USP7, TSHB, TAF8, KMT2A, RNF8, XPC, DDB1, RAB10, KRT15, H2AC20, H2AC19, H2AC18, NME1-NME2, BIN1, FGF2, ANG

Set: small nuclear ribonucleoprotein complex
A complex composed of RNA of the small nuclear RNA (snRNA) class and protein, found in the nucleus of a eukaryotic cell. These are typically named after the snRNA(s) they contain, e.g. U1 snRNP or U4/U6 snRNP. Many, but not all, of these complexes are involved in splicing of nuclear mRNAs. (Gene Ontology, GO_0030532)
